Organism: Danio rerio
Source: ZFIN single-gene phenotypes, by affected structure or process
Aspect: biological process

Genes whose perturbation gives this phenotype (3):
- stx16 (syntaxin 16): (disrupted) zf106Tg + MO1-stx16 + MO4-tp53 ZDB-PUB-130604-15; (disrupted) zf106Tg + MO2-stx16 + MO4-tp53 ZDB-PUB-130604-15
- yap1 (Yes1 associated transcriptional regulator): (process quality) zf34Tg + MO2-yap1 ZDB-PUB-150711-6; (process quality) WT + MO2-yap1 ZDB-PUB-150711-6
- llgl2 (LLGL scribble cell polarity complex component 2): (decreased process quality) AB/TU + MO1-llgl2 ZDB-PUB-130403-12

Phenotype: pronephric duct morphogenesis
The process in which the anatomical structures of the pronephric duct are generated and organized. The pronephric duct collects the filtrate from the pronephric tubules and opens to the exterior of the kidney.
Identifier: GO:0039023
Parent terms: is a nephric duct morphogenesis; part of pronephric duct development; part of pronephros morphogenesis
